GO term: glycogen biosynthetic process
Species: Drosophila melanogaster
Database: Gene Ontology annotations
Description: The chemical reactions and pathways resulting in the formation of glycogen, a polydisperse, highly branched glucan composed of chains of D-glucose residues.
Identifier: GO:0005978
Synonyms: glycogen anabolism; glycogen biosynthesis; glycogen formation; glycogen synthesis
Parent terms: is a glycogen metabolic process; is a glucan biosynthetic process
Aspect: biological process
Evidence codes: IBA biological aspect of ancestor; IEA electronic annotation; IMP mutant phenotype; ISS sequence or structural similarity; NAS non-traceable author statement

Genes annotated directly (6):
- AGBE (1,4-Alpha-Glucan Branching Enzyme): involved in, NAS PMID:30918052; IEA; IBA
- CG9485 (uncharacterized protein): involved in, IEA
- Glys (Glycogen synthase): involved in, IMP PMID:24265594; IMP PMID:25692475; IMP PMID:30918052; IEA; 1 more
- Gyg (Glycogenin): involved in, ISS; IEA
- Pgm1 (Phosphoglucose mutase 1): involved in, IMP PMID:11560897
- UGP (UDP-glucose pyrophosphorylase): involved in, ISS; IEA
